Organism: Homo sapiens
Source: Enrichr library DisGeNET
Set type: genes associated with a disease
Resource: https://www.disgenet.org

Genes (189):
PEX26, SEC24C, DVL1, CHRNG, IFT80, TNNT3, IRX5, COL11A1, TBCE, CCDC8, MECP2, PDHA1, AP3B1, TAF6, HDAC8, ARVCF, TBL2, LIMK1, GJA1, CRTAP, MAF, SETD5, RIN2, PRMT7, PDX1,
B3GLCT, BUB1B, MARS2, MAP3K7, COL2A1, GTF2IRD1, BRAF, ABCC8, ABCC9, NXN, PIGN, GABBR2, RAPSN, JMJD1C, NOTCH2, CDKL5, DYNC2H1, CUL7, PIGT, MLXIPL, PUF60, CHST14, CAMTA1, UFD1, WNT5A,
CLCF1, GCK, BAZ1B, GPC6, ANTXR1, MOCS2, RREB1, ATP6V1E1, EZH2, ACTB, GLIS3, RFC2, NSD1, SNX14, HIRA, DOK7, CD96, MTOR, BRPF1, HSD17B4, TRPS1, GTF2I, SKIC3, SIN3A, FLI1,
FGD1, CLIP2, FZD2, KMT2A, CHST3, C12orf57, KCNAB2, TBX1, OCLN, TRIP11, CRLF1, DVL3, SMC3, OBSL1, GP1BB, ELN, EIF2S3, PLOD3, FGFR2, ALG13, NALCN, LTBP4, ACTG1, XYLT1, GNPTAB,
DYNC2I2, B3GALT6, FBN1, MAP2K2, FAR1, SLC2A10, RNF135, MED12, ADAMTSL2, ALDH6A1, COMT, OTUD6B, PTH1R, STXBP1, MYO18B, PTEN, BCOR, ATP6V0A2, NEK9, IGF1R, CBL, SLC6A17, PRDM16, KRAS, EED,
SC5D, PIEZO2, PCLO, CTNNB1, DHCR7, GNE, KAT6B, TNNI2, MYMK, KCNJ8, CASK, SKI, ANKRD11, SPECC1L, UBA1, PYCR2, ROR2, SLC26A2, IARS2, SMC1A, FGF3, MYH3, NTNG1, SEC23A, ADSL,
SNRPB, SUZ12, DYNC2I1, GABRD, CDC6, KCNH1, RERE, USP9X, KCNJ11, RAD21, ATP6V1A, YARS2, PUS1, TMEM70, NBAS, NOTCH3, FOXG1, NRAS, PTCH1, NIPBL, SMARCA2, WDR35, MUSK, ERCC6, INPPL1,
KIF11, COL11A2, TPM2, AVP, LTBP3, ARX, POR, MOCS1, SHANK3, INS, EXT1, FGFR1, MAP2K1, ATP7A

Gene set: Long philtrum
